regulation of anaphase-promoting complex-dependent catabolic process
Homo sapiens, Gene Ontology annotations

Any process that modulates the frequency, rate or extent of anaphase-promoting complex-dependent catabolic process.

Identifier: GO:1905784
Parent terms: is a regulation of proteasomal ubiquitin-dependent protein catabolic process
Regulates: regulates anaphase-promoting complex-dependent catabolic process
Child terms with annotated genes: positive regulation of anaphase-promoting complex-dependent catabolic process (4)
Aspect: biological process
Evidence codes: TAS traceable author statement

Genes annotated directly (2):
- CDK2 (cyclin dependent kinase 2): involved in, TAS
- PLK1 (polo like kinase 1): involved in, TAS

Further genes annotated to more specific terms (4):
- AKT1 (AKT serine/threonine kinase 1)
- CDC20 (cell division cycle 20)
- CDC20B (cell division cycle 20B)
- FZR1 (fizzy and cell division cycle 20 related 1)
